GO term: endoplasmic reticulum lumen
Species: Gallus gallus
Database: Gene Ontology annotations
Description: The volume enclosed by the membranes of the endoplasmic reticulum.
Identifier: GO:0005788
Synonyms: cisternal lumen; endoplasmic reticulum cisterna; ER cisterna; ER lumen
Parent terms: is a intracellular organelle lumen; part of endoplasmic reticulum
Child terms with annotated genes: sarcoplasmic reticulum lumen (7); luminal surveillance complex (3); rough endoplasmic reticulum lumen (1); perinuclear endoplasmic reticulum lumen (1)
Aspect: cellular component
Evidence codes: IBA biological aspect of ancestor; IDA direct assay; IEA electronic annotation; ISS sequence or structural similarity

Genes annotated directly (9):
- HSP90B1 (heat shock protein 90 beta family member 1): located in, IEA; ISS
- HSPA5 (heat shock 70kDa protein 5 (glucose-regulated protein, 78kDa)): is active in, IBA | located in, ISS; IEA
- MINPP1 (multiple inositol-polyphosphate phosphatase 1): is active in, IBA; IEA | located in, IDA PMID:9472008; IEA
- P4HB (prolyl 4-hydroxylase subunit beta): is active in, IEA | located in, IEA; ISS
- PDIA3 (protein disulfide isomerase family A member 3): located in, ISS; IEA
- PPIB (peptidylprolyl isomerase B (cyclophilin B)): located in, ISS; IEA
- SELENOM (selenoprotein M): is active in, IBA
- TOR4A (torsin family 4 member A): is active in, IBA
- TXNDC12 (thioredoxin domain containing 12): is active in, IBA | located in, IEA | part of, IEA

Genes annotated directly: located in, IEA (33):
- TMEM43 (transmembrane protein 43)
- H6PD (hexose-6-phosphate dehydrogenase (glucose 1-dehydrogenase))
- A0A8V0ZS95
- LOC107050717 (calumenin-like)
- CALR3 (calreticulin 3)
- MZB1 (marginal zone B and B1 cell specific protein)
- TXNDC5 (thioredoxin domain containing 5)
- GPX7 (glutathione peroxidase 7)
- ERP29 (endoplasmic reticulum protein 29)
- SERPINH1 (serpin family H member 1)
- PDIA6 (protein disulfide isomerase family A member 6)
- PDILT (protein disulfide isomerase like, testis expressed)
- P4HA2 (prolyl 4-hydroxylase subunit alpha 2)
- P4HA3 (prolyl 4-hydroxylase subunit alpha 3)
- ERP44 (endoplasmic reticulum protein 44)
- F9 (coagulation factor IX)
- PDIA4 (protein disulfide isomerase family A member 4)
- COLGALT1 (collagen beta(1-O)galactosyltransferase 1)
- SIL1 (SIL1 nucleotide exchange factor)
- GPX8 (glutathione peroxidase 8 (putative))
- JMJD8 (jumonji domain containing 8)
- KDELC1 (KDEL motif containing 1)
- PDIA2 (protein disulfide isomerase family A member 2)
- CALR (calreticulin)
- UGGT1 (UDP-glucose glycoprotein glucosyltransferase 1)
- POGLUT1 (protein O-glucosyltransferase 1)
- TXNDC16 (thioredoxin domain containing 16)
- RNASET2 (ribonuclease T2)
- CYP2W2 (cytochrome P450, family 2, subfamily W, polypeptide 2)
- UGGT2 (UDP-glucose glycoprotein glucosyltransferase 2)
- A0A8V1A7Z6
- HYOU1 (hypoxia up-regulated 1)
- P4HA1 (prolyl 4-hydroxylase subunit alpha 1)

Genes annotated directly: is active in, IEA (4):
BLOC1S6 ERO1B PTGS1 SUMF1

Genes annotated directly: is active in, IBA | located in, IEA (11):
FOXRED2, CLN6, TOR3A, DNAJC10, TOR2A, LOC417192, EOGT, TOR1A, TOR1B, SELENOF, ERLEC1

Further genes annotated to more specific terms (7):
- CASQ2 (calsequestrin 2)
- CLU (clusterin)
- LOC107050103 (E3 ubiquitin-protein ligase synoviolin-like)
- LOC107050773 (uncharacterized LOC107050773)
- LRPAP1 (LDL receptor related protein associated protein 1)
- SEL1L (SEL1L ERAD E3 ligase adaptor subunit)
- SRL (sarcalumenin)
